Organism: Homo sapiens
Source: ChEA3, ReMap ChIP-seq library
Content: genes near the strongest ChIP-seq peaks of the factor, merged over experiments

Putative targets (1453):
CIRBP, MIDN, CIRBP-AS1, ATP5F1D, CBARP, FAM174C, CHMP2A, JUNB, UBE2M, MZF1-AS1, MIR5684, MIR661, MIR6807, RASSF1, ZMYND10-AS1, RASSF1-AS1, ZMYND10, TRIM28, RN7SL525P, PRDX2, CYB561D2, SLC33A2, NPRL2, GPT, MZF1,
RECQL4, LRRC14, RNASEH2A, NOL3, HSF4, PSENEN, U2AF1L4, TUSC2, IGFLR1, ZBTB45, TRADD, FBXL8, ERF, APC2, LIN37, SLC34A3, RNF224, ESRRA, CYSRT1, GSK3A, TMEM115, TUBB4B, GREP1, CATSPERZ, CLDN9,
TMEM88, RNF208, ZNF580, CCDC106, LRRC24, ZNF581, HYAL2, RPS15, CYB5D1, TRIM7, CIC, PNPLA2, PIDD1, RPLP2, SNORA52, CLDN6, TNFRSF12A, LINC01962, EFNA2, THOC6, TRMT112, PRDX5, PKMYT1, HCFC1R1, PER1,
PLEC, PSD, ZNF784, ALYREF, NPB, NR1H2, FBXL15, BAD, PPFIA3, C19orf73, GPR137, ANAPC11, METRN, C8orf82, ZNRD2-DT, ZNRD2, KCNK4, KIFC2, ZFTRAF1, PCYT2, KCNC3, FAM89B, FBXL16, STUB1, MIR6883,
CRACR2B, ANTKMT, SIRT7, KDM6B, LINC01977, TGFBR3L, MARCHF9, MAZ, JMJD8, SNAPC2, CDK4, CBX8, B3GNT9, ARHGDIA, LIN7B, CDT1, MAP2K7, MATCAP1, FOXH1, PPP1R16A, LTBP3, EHBP1L1, PIEZO1, PRRT2, TONSL,
FOSB, RHBDL1, CIMIP2A, P4HB, U2AF2, MAFG, MILIP, PLP2, PPP1R14B, PIM3, CTXN1, WDR24, VAMP2, VGF, NEK8, PRICKLE3, TLCD1, FIBP, GABARAP, MRPL34, TONSL-AS1, ELP5, FKBP2, MIR4754, HSPB6,
PROSER3, CCDC85B, MIR6893, RPS5, JSRP1, PLCB3, OAZ1, CTDNEP1, C19orf25, PAGR1, PHF23, SNORD4B, CD151, RHOT2, SNORD42A, MIR3621, DDA1, NDOR1, TMEM203, EEF2, LRRC26, SNORD4A, TPRN, TRIM41, VPS28,
MIR4638, ZFP36, ABHD8, MIR6821, SLC25A22, HAGHL, MIR4530, CCDC78, PAQR4, SNORD42B, MIR4653, CTSW, ZNF837, ZNF526, BEST2, DEDD2, STPG3, PANO1, USHBP1, KMT2B, TMEM210, RPL23A, CUEDC2, PLEKHG2, ANKLE1,
TOB2, HES7, FBXL19-AS1, FBXL19, MRPL49, EFEMP2, FAU, SNORD37, ZNHIT2, RAB34, STPG3-AS1, NR1D1, SSNA1, ANAPC2, MSL1, C19orf67, ARHGAP45, RNF225, HYAL1, NELFB, MAGIX, ANKRD13B, SAMD1, ENTPD2, ABCA7,
MVP, DVL2, CYP27B1, POLR2E, AP1S1, SAPCD2, MNT, APRT, SDF2L1, WDR90, ZNF865, CAPNS1, GIT1, CNN2, MIR4257, LINC02560, KLF16, BORCS6, RNU6-2, TMEM259, VEGFB, ZNF584, ADAMTSL4, CFL1, CLDN7,
BABAM1, EEF1AKMT3, TMEM107, SNORD118, MT-TG, MT-CO3, MT-ND3, PTPN6, LRRC8E, MT-ATP6, MT-ATP8, MT-TK, MIR146B, RNU7-1, IRF3, MT-TR, MT-ND4L, MT-CO2, MT-TD, MT-TS1, MT-ND4, BCL2L12, TM7SF2, HNRNPL, MT-CO1,
MT-TY, MIR6088, MT-TC, MT-TN, MT-TA, MT-TW, AGAP2, ERCC1, GPX4, EXOC3L1, KREMEN2, MIR301B, C12orf57, MT-ND2, MT-TM, MT-TQ, MIR1199, MIR130B, MT-TI, RPL8, MKNK2, MT-TH, MIR6850, MT-TS2, PEAK3,
MT-TL2, MT-ND5, MT-ND1, MIR6751, MT-TL1, CCDC88B, RNA5SP463, SPATA2L, ZNF512B, REEP6, PCSK4, METTL1, ALOXE3, FIZ1, SLC39A4, AGRN, BICDL2, MISP3, UAP1L1, NPDC1, FOSL1, CBX4, DNAJC4, MIR7155, POLR2L,
MT-RNR2, MT-TV, CDK5, TPGS1, TSPAN4, CEND1, CPSF1, SYP-AS1, ZNF524, KIF22, SLC4A2, RN7SL473P, CCDC116, ATP6V0C, MUS81, MT-ND6, SERTAD1, TPI1, MT-TE, MT-CYB, REXO1, RNF223, EFNA4, SYVN1, ICMT,
MT-RNR1, ICMT-DT, ZNF517, NAT16, MIR132, MT-TF, ATF4, MIR212, AURKB, FLYWCH2, E2F4, ZNF34, LRRC23, DNAAF3, SAMD10, KAZALD1, SYP, MALAT1, EEF1G, BRICD5, EMD, DAZAP1, SNHG9, MT-TT, ARRB2,
PROCA1, SNORA78, RPS2, MIR4489, PRMT1, PSME1, SSBP4, MAST1, PGP, MT-TP, RNF151, PRR19, TSPAN31, YDJC, HEXIM1, HNRNPF, IER2, RN7SL600P, STX10, MBD3, RTBDN, SNORA64, PRPF6, OVCA2, GET3,
POLR2I, SNORA10, MCRIP2, MADCAM1, LINC00324, TBL3, MIR200CHG, RPL10, ISG15, MRGBP, LINGO3, SLC2A4, HIC1, HES3, MIR200C, MAMSTR, ORAI3, MPV17L2, MLST8, METTL26, HSP90AB1, OGFR, SNORA70, TBC1D17, MIR6747,
ARRDC1, NOXO1, GFER, HES4, MIR141, TRIR, LTBP4, OGFR-AS1, RN7SL395P, SCRT1, TRPT1, SYT5, EMC9, PAFAH1B3, AMDHD2, SNORD3J, NDUFB10, FITM1, MAN1B1-DT, GPAA1, MAN1B1, RNA5SP473, MRPL12, AHNAK, VPS9D1-AS1,
CCDC107, CHD3, IRF2BPL, NUDT22, SFXN3, FASTK, SERTAD3, PDZD7, MIR3188, NAA38, JUND, TNRC18, RAB3A, ZNF213-AS1, ZNF497, FDX2, PNKP, ANKMY1, TBCB, RNPEPL1, AKT1S1, GRIN3B, SIPA1, SPEN, RABL6,
TRAF4, MED11, CCDC183, LINC02166, COPS6, TBC1D24, MIR6847, SLC27A5, CDKN1B, TNPO2, FLNA, TMUB1, RHOF, NR2F6, CDC25B, ARMC5, CENPB, PRR36, THAP11, ECSIT, MAPK11, LINC01089, SIT1, CCDC183-AS1, FAM182B,
MIR6737, CASKIN1, MIR4690, RPL3L, TMEM141, SRRT, SETD1B, NUTF2, DAPK3, HYAL3, CD72, ZMYND19, UBA52, NAA80, ZGLP1, CYC1, ICAM5, HEXIM2, MIR4321, CREB3L4, MIR7703, EXOSC4, MAF1, ASIC3, PYCR1,
SYNGR3, MIR4492, DGAT1, ANKRD13D, SLC39A1, ADAM15, SOX12, CENPT, SSH3, MIR6849, MIR25, MIR93, UPK2, MED29, MIR1234, KXD1, MIR106B, AGAP3, AP4M1, KRI1, TNNI3, PAF1, HRC, MCM7, CDKN2D,
SLC52A2, UCKL1, NTN3, MPDU1, METTL23, JMJD6, CATSPERQ, DNAJB1, MAPK12, BCL9L, SCARNA12, MIR639, MIR6813, NPHS1, GET1, AMH, CNN1, MIR6875, CRTC2, CIAO3, MIR4647, TRIP6, MIR23A, MROH6, MIR27A,
RPS19BP1, APOLD1, PPM1N, MIR24-2, PPP1R27, WDR97, UNC45A, PELP1, ESS2, ZNF358, SHARPIN, HDDC3, MIR425, NDUFAF3, MIR191, RALGDS, SHKBP1, ADAMTSL4-AS1, APLP1, SLC26A1, PIM2, GAMT, TECR, ZNF3, USP5,
CD68, UFSP1, CDCA3, DALRD3, GUK1, ZNF213, RGS19, SIX5, MIR5088, GALK1, DPH1, COL9A3, PUSL1, ICAM4, MCRIP1, OPRL1, UQCR11, MIR324, EFNA3, DUSP28, NAPRT, SPEF1, CKS1B, NFKB2, SNORA67,
MIEF1, SHC1, MIR6786, FAAP20, E4F1, RNF31, MIR6794, SLC25A10, ACAP3, GSC2, SNORD10, MIR4258, IRF2BP2, IDUA, FBXL6, DGKQ, CLDN15, NRL, NFKBID, DM1-AS, HCST, SPSB2, TCEA2, SPG7, CNPY4,
ANKRD11, RN7SL402P, SOX18, CARS2, RAC3, PPP1R9B, SNORA48, ING1, TAF6, SLC35B2, LAGE3, PHB2, DCAF11, NRSN2, CEMP1, KISS1R, PSME2, EMG1, PTOV1-AS2, DBP, DCST1-AS1, MIR3178, SNORD96A, REX1BD, IBA57,
LINC01431, GJC2, IBA57-DT, NRSN2-AS1, MFSD11, CATSPERG, RNF126, SNORD95, MIR6727, KCNN1, OVOL3, SYF2, FLYWCH1, PEX11G, ZNF843, EIF4A1, MIR636, TAFAZZIN, ODAD1, PRR7-AS1, FGFRL1, SETD1A, STMN3, ZNF276, SOX15,
GRIN1, PIH1D1, ALDH16A1, RTEL1, RN7SL262P, RASIP1, PRR7, MCOLN1, LINC02288, MIR939, SAMD14, CELSR3, RAD23A, GRINA, SRSF2, EMP3, SCAF1, DNASE1L1, PLEKHH3, R3HDM4, YBX2, LINC02585, MMP25, DCXR, PRCD,
UCKL1-AS1, RAVER1, PFN1, VPS9D1, ECH1, PPIL2, QPCTL, DBN1, SNRPD2, ABHD17A, CTF1, ATN1, MBD6, MIR6768, CENPX, PRX, GZF1, TUT1, TRPM4, DDIT3, ENO3, IFRD2, MOGS, LRRC45, ARRDC1-AS1,
MRI1, IQCN, EHMT1, KCNK7, RTEL1-TNFRSF6B, MYADML2, ARHGAP33, PIAS4, PCNX3, MBD1, FUT7, MAP3K11, UBL4A, RACK1, ARL16, JTB, MIR6515, PTMA, CXXC1, CALR, ZNF48, ADCK5, ID1, CDK10, WDR18,
CCDC9, PPDPF, GATD1, FLAD1, C1orf35, MIR4750, PTK6, RELA, CDC37, USP39, CD248, RENBP, RN7SL833P, TMEM150A, HGS, MIR4749, ARID3A, TEDC2, RTN4RL1, SEPTIN1, PDLIM7, ZBTB32, MRPL55, PDE4A, WFIKKN1,
NAA10, BCL7C, ARHGAP4, DLG4, MRPL24, MIR3193, SCYL1, CNTNAP1, TMEM145, RPS16, NXT1, EIF5A, MRPL53, MYL11, DHH, BAHCC1, PPP1R3E, MLX, LINC01730, RRAS, ANO8, RNU11, SUPT5H, GTPBP3, RAD9A,
IMPDH2, ZNF672, TMEM198, MIR616, MAP1LC3B, CHPF, TBC1D10B, FHOD1, TIMM44, MCL1, RIN1, FARSA, HCFC1-AS1, CDC34, HNRNPA1, CBX5, POFUT4, TYROBP, ARMC7, FSTL3, CHCHD1, ZNF787, FBXO31, LKAAEAR1, PCBP4,
ISG20L2, ABHD14A-ACY1, HDAC10, HCFC1, MIR1244-1, MIR642A, METTL25B, GPR19, LRRC25, ABCB8, MIR762, SLC12A9-AS1, FARSA-AS1, ZMIZ1, CAPN10-DT, CAPN10, SYCE2, MIR5695, RN7SL688P, MIR4738, ABCA2, RNU2-23P, TMEM187, SAXO5, PTOV1-AS1,
ZBTB42, C10orf95-AS1, SREBF1, UNK, INTS11, SLC10A3, ELMO3, PRKCZ-AS1, HOOK2, SLC35G6, SAMD11, BRMS1, CPTP, H2BC8, BCL2L2-PABPN1, ZMIZ1-AS1, AIP, H2AC8, KCNK6, BTBD2, PLCD3, GADD45GIP1, ABHD14A, RNF181, HOMEZ,
CCR10, RTN2, FIS1, CDK16, ZNF503, ZSWIM8, SPAG7, TRIB3, ACHE, PYGO2, EHD1, RHEBL1, HSPB1, PTOV1, ZNF692, TAOK2, FRMD8, MIR6848, LENEP, CXCL16, FKBP8, RPS25, ZNF503-AS2, BCL2L2, C19orf53,
CASC3, ZMYND15, SLC35A2, LINC02908, TRAPPC4, ANKRD9, PCGF1, TTC31, SLC37A4, CCDC142, RNU6-9, ENO2, WDR6, MIR4740, ACBD4, ZNF576, AP2M1, SOCS3, G6PC3, COASY, SRRM5, PLOD3, MED16, IRGQ, ZBTB4,
A1BG, MBLAC1, YIF1B, TIGD3, TIGD5, LBX2, WBP1, SLC25A45, POLR2A, TPD52L2, MIR192, GIPR, KMT5A, MIR194-2, LBX2-AS1, YIF1A, ATXN7L3, BCKDK, ATG9B, TGFB1I1, MIR6782, ATG4D, TSFM, CCDC124, KAT8,
TNNT1, MIR6864, ZNHIT1, MIR3132, C2orf68, RUSC1, TOR4A, MHENCR, FAM131A, B4GAT1, DPH7, MIR6726, SLC25A11, ZBTB7B, MIR6865, SELENOV, RNU7-140P, PKP3, ZNF487, MIR1238, H3-3B, NAPSA, RNF167, AKT1, C10orf95,
GMEB2, SLC17A7, FBXO46, BAIAP3, C11orf68, MIR194-2HG, MIR92B, GPS2, DNASE2, TAF12-DT, TMEM151A, SBNO1, MIR8072, MIR6752, ZFPM1, DRAP1, MIB2, NFIC, GATC, TRIAP1, SF1, ACADVL, TAF12, ALDOA, RPL18,
RUSC1-AS1, MTA2, SWSAP1, ABHD16B, BBC3, RN7SL22P, WNT1, SPHK2, BCAR1, ABHD15, JADE2, H4C5, TLX2, RNF40, MIR3620, MUC1, ZNF653, SLC25A39, CIMAP1D, EEF1D, ICAM1, PLPPR2, LSM12, EID2B, MEIOSIN,
LINC01311, WDR74, RNU2-2, CFAP119, MIR6750, GIPC1, H3C6, ZP3, HGH1, C9orf50, SCRN2, TMEM105, RPL22, INO80B-WBP1, ENTPD8, NCAPH2, INO80B, CYTH2, GLI4, RN7SL836P, SGCA, H2BC7, ZNF444, NFKBIE, PDPK1,
COX6A1, AGAP2-AS1, SCO2, H2AC7, PLEKHJ1, DQX1, OGFOD2, MINCR, LMTK3, PSMA7, EML2, SS18L1, LMF2, SHMT2, TMEM250, ISYNA1, MAP3K6, SENP3-EIF4A1, PPP2R5D, EFNA1, SNRNP70, RNU6-940P, ZFAND2B, MIR1181, MIR6749,
ZNF598, DGKH, NPW, PLXNA3, TRIM47, LRRC46, WDR5, SIGIRR, H3C4, OCEL1, MRPL10, PSMD8, CCND1, NARF, SLC50A1, MIR4793, SPATA20, PALM3, NANOS3, SENP3, DDN-AS1, A1BG-AS1, BCOR, CA11, PSMC3IP,
FOSL2, MTX1, COX7A1, SNAI3-AS1, RHBDF2, MVD, THBS3, PRCC, MIR328, HTRA2, ZNF771, SF3A2, TP53I13, CYGB, TMEM134, SLBP, IFI30, NOP53, MIR7114, COXFA4L2, IRF2BP1, IZUMO1, RPS6KA4, TAS1R3, ABCB6,
KRTCAP2, NT5C, AUP1, RNA5SP492, SLC29A1, RMND5B, TRAPPC6A, ATG2A, CORO6, TRIM46, ATP5ME, PHKG2, BLOC1S3, DOK3, AP5S1, CRAT, ADM5, TMEM143, PPP2R5B, PTPA, MOGAT3, PEDS1, PEDS1-UBE2V1, RSPH14, H4C12,
RAB36, USF2, PRKACA, DDN, RN7SL477P, ZCWPW1, GSDMD, SNORD66, SYNGR4, GMEB1, MLLT10, DAND5, RPS21, EML2-AS1, CA9, PTCH1, MEPCE, WNT10B, NR2C2AP, ADISSP, ELOF1, DENND4B, ZNF627, TMEM129, DMPK,
TTLL9, DUSP15, MAP7D1, LMBR1L, MIR6789, SRMS, ETFB, PITPNM1, TFAP4, TACC3, RN7SL219P, EPN1, MSRB1, INO80E, BCL7B, NICOL1, RN7SL693P, CNIH2, RNU6-1337P, RWDD2B, HOXC4, BCL6B, HOXC8, NELFA, RN7SL697P,
ICAM3, RAB13, CNPPD1, KLF1, LAMA5, DPM2, NHERF1, MIR3615, FNDC11, FGF22, SLC9A5, MYL5, LINC01775, DIDO1, HSD17B1, TRAPPC3, PHF5A, ITPKC, SCARNA21, TUBGCP6, TYMP, MED24, SNHG16, GPR153, GID8,
SKIDA1, MIR4292, ACY1, DCST1, VESTAR, ROM1, DCST2, ABHD14B, TMED4, RNF207, DPM3, TMEM170A, OTUD5, H2AX, HOXC-AS1, BLOC1S4, EML3, H3C10, CLDND2, RNF227, SACK1E, STK11, RNU6-1223P, DNASE1L2, MYPOP,
ACD, H4C11, HIRIP3, SNORD41, PARD6A, THOP1, LINC01970, STX5, FDPS, MGAT4B, LSR, ZNF428, SRSF9, MIR6858, ACO2, DYNLL1, SQSTM1, NKTR, SS18L2, H2BC14, DUS3L, H2AC14, DDX41, GPS1, SGTA,
SNORD22, AP1M2, H2BC15, RN7SL541P, FAM50A, TSR3, GNPTG, ZNF446, PPP4C, DUSP7, CD7, CDK2AP2, COQ8B, H2AC13, PERM1, PDGFA, LSM4, H2BC13, SNORD30, MIR5189, ARL6IP4, SNORD1C, FLT3LG, SLC49A3, GTF2F1,
RFNG, GADD45B, KIRREL2, PEX6, TSSK2, C19orf33, HES1, SEC22C, MIR330, SNORD28, ESYT1, ZC3H10, C2CD2L, H2AC15, SMAD7, MIR6790, RNU6-722P, USP48, MRFAP1L1, SNORD27, RETREG2, MIR497HG, YWHAG, NDUFS8, SNORD26,
SNHG1, MEX3D, SNORD25, PRSS8, SLC3A2, NCKIPSD, MYO18A, LMNB2, RPS6KB2, TCFL5, UBE2V1, SNORD60, MXRA7, ALG12, SNHG19, USP21, SLC68A1, PCIF1, CACNA1G, TRAF7, PPP1CA, VAMP5, GCDH, WDR55, E2F1,
CLCN2, LSMEM2, H4C4, POLR2H, HMGN1, AP3D1, DOT1L, MRPL20, KIF11, CRELD2, RN7SL236P, JUP, TFE3, GANAB, SLC26A6, PLSCR3, ABCF3, ARHGEF39, PHPT1, ID3, AJM1, CIMAP1B, POLR3K, PPP1R35, RPL41,
NKG7, CYBA, USP16, MRPL36, PBXIP1, TRIM52, MIR6872, NDUFS6, KMT2D, ZNF747, MROH1, TRIM52-AS1, KCTD2, MIR497, CBX2, FTL, DDX56, ZNF696, BORCS8, LINC01816, NDUFS7, IDE, GGN, HOXC-AS2, NFIX,
SECTM1, GRN, MIR6758, TMEM256, TMEM256-PLSCR3, SPRED3, MIR195, RN7SL657P, NAT9, RN7SL619P, DLL3, TUBB, SBNO2, ADAMTSL5, GBA1, NLGN2, ARF1, MIR3189, CACNA1G-AS1, FCN3, SLC38A12, RNU6-362P, ABCB9, RNU6-195P, TMEM8B,
TMEM265, SOS1, ACTR1A

Transcription factor: NRF1 (nuclear respiratory factor 1)
